# phagocytosis, recognition

Organism: Homo sapiens
Source: Gene Ontology annotations
Aspect: biological process
Evidence codes: IBA biological aspect of ancestor; IDA direct assay; IEA electronic annotation; IMP mutant phenotype; ISS sequence or structural similarity

The initial step in phagocytosis involving adhesion to bacteria, immune complexes and other particulate matter, or an apoptotic cell and based on recognition of factors such as bacterial cell wall components, opsonins like complement and antibody or protein receptors and lipids like phosphatidyl serine, and leading to intracellular signaling in the phagocytosing cell.

Genes annotated directly (4):
- ADGRB1 (adhesion G protein-coupled receptor B1): involved in, ISS; IEA
- TREM2 (triggering receptor expressed on myeloid cells 2): involved in, IMP (occurs in mature microglial cell; causally upstream of positive regulation of phagocytosis) PMID:32514138
- COLEC12 (collectin subfamily member 12): involved in, IDA PMID:11564734; IBA
- CLEC7A (C-type lectin domain containing 7A): involved in, IDA PMID:11567029; IBA; IEA

Further genes annotated to more specific terms (4):
FCN1, FCN2, FCN3, SCARB1

Identifier: GO:0006910
Synonyms: recognition of phagocytosed substance by phagocytic cell
Parent terms: is a cell recognition; part of phagocytosis
Child terms with annotated genes: recognition of apoptotic cell (4)
